Disease: Bone Pain, CTCAE 3.0
Species: Homo sapiens
Database: DisGeNET, all sources
UMLS: C1963077
Class: Finding

Score 0.1 to 0.3 (67):
- AGXT (alanine--glyoxylate aminotransferase)
- ATP7B (ATPase copper transporting beta)
- CCND1 (cyclin D1)
- CA2 (carbonic anhydrase 2)
- SCARB2 (scavenger receptor class B member 2)
- AP2S1 (adaptor related protein complex 2 subunit sigma 1)
- CLCN5 (Cl-/H+ antiporter 5)
- CLCN7 (Cl-/H+ antiporter 7)
- CTSK (cathepsin K)
- CYP19A1 (cytochrome P450 family 19 subfamily A member 1)
- CYP27B1 (cytochrome P450 family 27 subfamily B member 1)
- DMP1 (dentin matrix acidic phosphoprotein 1)
- EXT1 (exostosin glycosyltransferase 1)
- EXT2 (exostosin glycosyltransferase 2)
- FOXE1 (forkhead box E1)
- GBA1 (glucosylceramidase beta 1)
- GNAS (GNAS complex locus)
- HABP2 (hyaluronan binding protein 2)
- HPGD (15-hydroxyprostaglandin dehydrogenase)
- IDH1 (isocitrate dehydrogenase (NADP(+)) 1)
- IDH2 (isocitrate dehydrogenase (NADP(+)) 2)
- NOTCH2 (notch receptor 2)
- NPM1 (nucleophosmin 1)
- NUMA1 (nuclear mitotic apparatus protein 1)
- ENPP1 (ectonucleotide pyrophosphatase/phosphodiesterase 1)
- PHEX (phosphate regulating endopeptidase X-linked)
- SERPINF2 (serpin family F member 2)
- PML (PML nuclear body scaffold)
- PRKAR1A (protein kinase cAMP-dependent type I regulatory subunit alpha)
- PSMB8 (proteasome 20S subunit beta 8)
- PTH1R (parathyroid hormone 1 receptor)
- PTPN11 (protein tyrosine phosphatase non-receptor type 11)
- RARA (retinoic acid receptor alpha)
- SLCO2A1 (solute carrier organic anion transporter family member 2A1)
- STAT3 (signal transducer and activator of transcription 3)
- STAT5B (signal transducer and activator of transcription 5B)
- TEK (TEK receptor tyrosine kinase)
- TGFB1 (transforming growth factor beta 1)
- TRPS1 (transcriptional repressor GATA binding 1)
- TYROBP (transmembrane immune signaling adaptor TYROBP)
- VCP (valosin containing protein)
- VDR (vitamin D receptor)
- WNT1 (Wnt family member 1)
- ZBTB16 (zinc finger and BTB domain containing 16)
- FGF23 (fibroblast growth factor 23)
- TNFSF11 (TNF superfamily member 11)
- TNFRSF11A (TNF receptor superfamily member 11a)
- SQSTM1 (sequestosome 1)
- MINPP1 (multiple inositol-polyphosphate phosphatase 1)
- LPIN2 (lipin 2)
- TCIRG1 (T cell immune regulator 1, ATPase H+ transporting V0 subunit a3)
- DKK1 (dickkopf Wnt signaling pathway inhibitor 1)
- KIF1B (kinesin family member 1B)
- LEMD3 (LEM domain containing 3)
- SNX10 (sorting nexin 10)
- TREM2 (triggering receptor expressed on myeloid cells 2)
- TET2 (tet methylcytosine dioxygenase 2)
- BCOR (BCL6 corepressor)
- ZNF687 (zinc finger protein 687)
- NABP1 (nucleic acid binding protein 1)
- CDC73 (cell division cycle 73)
- TBL1XR1 (TBL1X/Y related 1)
- FIP1L1 (factor interacting with PAPOLA and CPSF1)
- WNT3A (Wnt family member 3A)
- CYP2R1 (cytochrome P450 family 2 subfamily R member 1)
- SLC34A3 (solute carrier family 34 member 3)
- IRF2BP2 (interferon regulatory factor 2 binding protein 2)
